MNX1 (motor neuron and pancreas homeobox 1)
Homo sapiens, ChEA3 tissue library, innate immunity

Content: genes co-expressed with the factor in samples of this tissue

Co-expressed genes (300):
SIGLEC29P, IFITM5, SIGLEC28P, PRAC2, NKD2, TCL1B, AC005682.6, NLRP6, SNX18P7, TCL1A, SF3B3, PBK, ONECUT2, ATAD2, GAS2, RP11-325P15.1, CYB5B, GLT1D1, TIMELESS, TRDJ3, TUBA8, DUSP5P1, CDC25A, SLFN13, GINS1,
HOXB4, MYBPH, RP11-551L14.8, SHCBP1, CCDC68, LCT, RPL12P10, ADAMTS18, KIF2C, NCAPG2, NUP205, WNT10B, NUF2, CSE1L, RP11-520B13.8, ERLEC1P1, TOP2A, ASPM, TBX20, C12orf75, TRDC, MCM4, BAIAP2L1, DTL, PGGHG,
DLX1, RP11-599J14.2, KPNA2, CDCA2, HSP90AB1, KIF14, RUMY3, RP11-415I12.2, RFWD3, CEP55, AURKA, CIP2A, CCT3, VARS1, RP11-326C3.4, DDN, RP11-22B23.2, RAD54L, BRI3BP, KIF11, IGLJ1, PDLIM1, STIL, ZNF705EP, UTP20,
HMGA1P8, TICRR, NUP160, SPAG5, FAM220CP, ORC1, SRPK1, BAZ1B, TFDP1, HMMR, MYBPC2, TMPO, CDC6, CENPF, GTSF1, GMNN, TTK, PARPBP, TRDJ2, NCAPG, HEATR1, RP11-38J22.2, UBE2T, MBTPS1, KARS1,
NUP153, RUMY4, CCT2, SKA3, BUB1, RP11-540B6.3, CENPN, POLQ, MND1, CHAF1A, NEK2, TRDJ4, CCT5, SIX1, NCAPD2, UTP4, PRR11, PRC1, TUBB, KNTC1, EXO1, CDH17, ACRV1, TIGD4, RAN,
SIX4, ZBED1P1, FAM111B, DLGAP5, PAICS, SNX25P1, BRCA1, KNL1, NUSAP1, RP11-551L14.7, PUS7, BNIP3P11, AKAP8P1, MCM6, TPX2, MCM8, USP10, BRIX1, FAM81A, AC108463.2, DNAJC12, BUB1B, PLK4, VN1R51P, DHX9,
SMC2, KCNMB2, EPRS1, MTFR2, NELFCD, ESPL1, GNG13, FANCI, NOL11, MCM7, MGAT3, RP11-420C9.1, HRC, GCSHP5, UHRF1, PGAM5, RPL6, KCNS3, UBE2C, URB2, ARHGAP11A, MKI67, PARP1, CCNB1, SPDYE12,
CDCA8, TSSK5P, KIFC1, ZNRF2P2, GOLGA8UP, XPO5, MYBL2, MCM10, NUP155, TUBA1B, MELK, CH507-236L23.2, CH507-338C24.2, VN1R42P, HPDL, MDC1, TPD52, DNA2, ILF2, IGLL1, PRPF19, OXCT2, TDRD1, RP11-381E24.1, HSPD1,
NCAPD3, RUMY2, PKN3, DEPDC1, LBR, SLC7A6, FANCA, SMARCD1, INCENP, NAT10, RP11-348H3.5, DPY19L2P5, VIRMA, AC006130.4, AHCTF1, NBPF13P, KIF15, XK, CENPA, BORA, ABCB10, FEN1, KHSRPP1, LRRC59, RRM1,
MBL1P, CBX2, AMBN, GEMIN5, FOXM1, PRKDC, SPATA16, CAND1, ERCC6L, XRN2, DIPK1C, PDCD11, ANLN, NOP56, ARF3, CTD-2313N18.7, POLR3B, SENP1, CKS2, SGO2, KLRC4-KLRK1, MFAP3L, OCA2, POLE, BLM,
LRRIQ4, MCM3, KAZALD1, SERHL2, RAD54B, E2F8, CENPE, TMEM221, WDHD1, PIP5K1A, RP11-603J24.9, SLC10A5, TERF2, RP11-411B10.8, RAD21, VN2R10P, HCAR1, CS, DAZL, SPDL1, PLK1, LTK, PTMA, C5orf34, RACGAP1,
E2F7, DKK4, DMRTA1, RINT1, TMPOP2, SKAP1, MAD2L1, DKC1, METAP1D, NSUN2, HNRNPA1, PA2G4, HNRNPC, AC012501.3, RP11-673C5.1, GINS2, DEK, RP1-13D10.2, KIF18A, RP11-255A11.4, XRCC6, DDX19A, CTC-756D1.1, RPS24P17, ELOVL6
